positive regulation of cell cycle G1/S phase transition
Canis lupus familiaris, Gene Ontology annotations

Any signaling pathway that activates or increases the activity of a cell cycle cyclin-dependent protein kinase to modulate the switch from G1 phase to S phase of the cell cycle.

Identifier: GO:1902808
Synonyms: up regulation of cell cycle G1/S phase transition; up-regulation of cell cycle G1/S phase transition; upregulation of cell cycle G1/S phase transition
Parent terms: is a positive regulation of cell cycle phase transition; is a regulation of cell cycle G1/S phase transition
Regulates: positively regulates cell cycle G1/S phase transition
Child terms with annotated genes: positive regulation of G1/S transition of mitotic cell cycle (21)
Aspect: biological process
Evidence codes: IBA biological aspect of ancestor; IEA electronic annotation

Genes annotated directly (2):
- PAGR1 (PAXIP1 associated glutamate rich protein 1): involved in, IBA; IEA
- SACK1D (scaffolding CK1 anchoring protein D): involved in, IBA; IEA

Genes annotated directly: involved in, IEA (6):
- TBX2 (T-box transcription factor 2)
- EZH2 (enhancer of zeste 2 polycomb repressive complex 2 subunit)
- CRNN (cornulin)
- PAF1 (PAF1 homolog, Paf1/RNA polymerase II complex component)
- PKP3 (plakophilin 3)
- STXBP4 (syntaxin binding protein 4)

Further genes annotated to more specific terms (21):
ADAMTS1 AIF1 ANKRD17 CCND1 CCND3 CCNE1 CCNE2 CPSF3 EIF4G1 FGF10 KMT2E LSM10 LSM11 MBLAC1 MTBP RGCC RPTOR RRM1 RRM2 SASS6 STIL
